# LHX3 (LIM homeobox 3)

Organism: Homo sapiens
Source: ChEA3 tissue library, ovary
Content: genes co-expressed with the factor in samples of this tissue

Co-expressed genes (300):
RP11-14I17.1, OR2S2, OR2AG2, SLC2A7, RPL34P27, CTD-2501B8.5, ATP5MGP2, RP11-747H12.3, PLA2G12AP2, RBM22P7, RP11-266I3.8, RPL19P1, ELOCP3, RP11-97F8.1, MTATP6P17, MTND1P3, RP11-521C20.1, RP11-1100L3.4, GHC-1077H7.2, AC024082.3, DRAXINP1, MTCYBP24, RBM22P6, CRYBA4, RP11-443I9.1,
IGHVII-53-1, OSBPL9P4, RP11-22C8.1, GAD1, OR52A1, SRSF10P1, RP1-315G1.1, RPL7P25, RPL7L1P12, CCT7P1, CTD-2290C23.1, PSG10P, RP11-478C6.1, LLPAC-136A2.1, SMARCE1P3, ADH7, RP11-379B18.1, RPS3AP14, MYF5, IL27, UBE2V1P9, C20orf173, AC006987.6, RP11-115P21.1, RPL7L1P11,
SLN, USP12PY, OR8B9P, UBE2F-SCLY, RP11-388G3.1, MTND4P21, MTND2P5, AC007279.2, RP11-768G7.1, CTC-458A3.1, RP11-159H20.3, RP11-819M15.1, FAM181B, RP11-701P16.3, RP11-164H5.1, RBMS2P1, DPY19L2P4, SULT1C5P, AC003045.1, KRT18P27, TBC1D28, PJVK, MYL7, RPS7P11, CIR1P1,
DMRTC1, NT5DC4, SERPINA2, PLK4, NF1P4, AICDA, CDH10, TYR, CSH2, FUT1, RP11-1021N1.1, OSTCP2, MKRN9P, IP6K2, OR1J2, RADIL, RP11-472B18.1, SIX2, AGGF1P8, DDX6P2, SLC7A15P, CDK5R2, SULT1E1, SIRAL2, RP11-632K21.3,
ATCAY, PSMD10P2, RPL21P135, FKBP4P6, LSG1, CAMKV, RPSAP33, SLC32A1, PQBP1, INSL6, CTD-3092A11.3, TEKT3, RP1-131F15.2, RP11-561N12.5, SPACA7, OR2B6, CHST8, ZNF781, RPL34P1, SPEF1, MTND5P1, RP11-424C20.2, RP1-309K20.6, CCR6, ENPP7P2,
SLC7A10, AC009120.8, EFTUD2, C12orf42, RPL7AP60, RP1-40G4P.1, CTC-559E9.6, KHDC1L, NLRP2B, DMRTC1B, SMAD1, HMGA1P2, RP11-182N22.7, TUBB8P9, RBBP8P1, HNRNPA1P6, RP13-88F20.1, RP11-471G13.5, PNLIP, CADM1, NPHS1, VDAC1P8, DMP1, CTC-559E9.12, TRPV6,
AURKC, AC006026.1, MEIOC, OR2G3, ZNF536, RP11-551L14.8, CCNHP1, CLEC1A, MAGEB18, RP11-449L13.2, CCNB3, HSD3BP4, RP11-403D15.1, RP4-801G22.3, OLA1P2, KLF14, RP11-362F19.2, AC002310.17, RP11-128A6.3, RP11-694I15.7, CCDC102B, UNC119B, GML, GUSBP8, STK31,
DRC11L, ZCWPW2, OPALIN, LINC02898, GPR4, SPMIP5, PRAMEF34P, SMC1B, KRT8P39, AF186192.5, SEPTIN10P1, PRSS42P, SYCE2, FTHL17, BTN2A3P, PES1P2, PRAMEF14, ENKUR, TRIM73, GNRHR, VDAC2P4, CTB-23I7.3, STOML1, WDR87, DBF4B,
MSC, AC063976.7, U51561.1, RXRG, RBMX2P5, HMGB1P8, MKRN4P, AC073310.4, C1GALT1P2, RP11-820K3.3, MYO3B, GOLGA7B, FOXP2, RALYL, DYDC1, DIRAS2, RBMX2, ABCC13, SRSF12, OLFM5P, TMEM163, AC068135.1, CEP126, TUBB8P2, RP11-690C23.5,
C1orf226, ARIH2P1, AC008132.13, LENG9, RP11-111H13.1, KDM5D, PRDM8, RP11-87C12.2, TRBV29-1, SLC38A5, HSP90AB2P, LRRIQ4, CPSF1P1, RPLP0P6, OR51V1, CTD-2554C21.2, ZNF404, HOXA6, EFCAB8, ZNF20, MYO5BP2, ZC3H12B, ARRDC5, GCNT4, RPS3AP12,
FGF1, CDH20, USP26, SERBP1P5, ANKRD13C-DT, TMC2, MBTPS2, RSPH10B2, C15orf61, KCNK12, SLC25A6P3, MAP1LC3B2, PSMD8P1, MTF1, CTD-2311M21.2, CORO2B, MYO5BP1, AC110299.5, RP11-136I13.1, OR51R1P, NFXL1, DNAJC16, ZNF233, TSEN2, EFCAB12,
RASGRP3, OR7E4P, LGSN, RP11-651P23.4, VN1R110P, RP11-119F7.3, AP000705.6, KCNA4, RP11-567M21.3, ELOBP2, OR8B5P, FAM133DP, INTS13, SALL2, FTLP16, SLC35E4, PLCXD3, RP11-371E8.4, ZNF215, MPHOSPH9, COL4A5, GXYLT1P4, LILRA1, GXYLT1P3, ZP4
